# GO0030516 regulation of axon extension

Organism: Homo sapiens
Source: miEAA, miRWalk GO mature

microRNAs (6):
hsa-miR-149-5p, hsa-miR-296-3p, hsa-miR-320c, hsa-miR-708-5p, hsa-miR-877-3p, hsa-miR-92a-3p
